BIOCARTA_PS1_PATHWAY
Homo sapiens, MSigDB 2026.2.Hs, BioCarta pathways

Presenilin action in Notch and Wnt signaling. Presenilin-1 (PS1) is associated with gamma secretase activity that cleaves amyloid precursor protein (APP) and is implicated in Alzheimer's disease. Presenilin-1 is also a component in gamma-secretase activity involved in signaling by the transmembrane protein Notch. Active gamma secretase requires PS-1 N-terminal fragment and a C-terminal fragment and is unique in catalyzing proteolysis within the transmembrane region of proteins. Other proteins such as nicastrin may also be components of the gamma-secretase. Binding of the ligand Delta by Notch appears to trigger two proteolytic cleavages of Notch. The first step cleaves an extracellular domain and is catalyzed by a metalloprotease termed alpha-secretase or TACE. The second cleavage step appears to occur within the transmembrane domain of Notch, and releases a Notch intracellular doman (NICD). Once released, NICD moves into the nucleus where it is involved in transcriptional regulation through CSL family transcription factors (CBF1, Su(H), Lag-1) or other transcriptional regulators such as LEF-1. Presenilin is also involved in the Wnt/frizzled signaling pathway through beta-catenin. Beta-catenin is a cytoskeletal component that enters the nucleus to act as a transcriptional cofactor. Binding of WNT to Frizzled causes disheveled (DSH) to inhibit Glycogen synthase kinase 3 beta (GSK-3b) activity. Phosphorylation of Beta-catenin induces the ubiquitination and proteolytic degradation of beta-catenin by the proteasome. Non-phosphorylated beta-catenin is stable and enters the nucleus to regulate transcription with TCF. The beta-catenin/TCF complex activates genes that promote cellular survival, proliferation and differentiation during development. Presenilin stimulates beta-catenin turnover, reducing its transcriptional activation.

Members (14):
ADAM17, APC, AXIN1, BTRC, CTNNB1, DLL1, DVL1, FZD1, GSK3B, HNF1A, NOTCH1, PSEN1, RBPJ, WNT1
